# 5S class rRNA transcription by RNA polymerase III

Organism: Homo sapiens
Source: miEAA, miRPathDB GO Biological process mature

microRNAs (1):
hsa-miR-16-5p
